Phenotype: mutator
Species: Schizosaccharomyces pombe
Database: PomBase single-locus phenotype annotations
Description: A cell phenotype observed in the vegetative growth phase of the life cycle in which mutations occur at a higher frequency than normal.
Identifier: FYPO:0000256
Synonyms: increased mutation rate; mutator during vegetative growth
Parent terms: is a altered mutation rate
Child terms with annotated genes: increased transversion frequency (1); increased insertion/deletion frequency (3)

Genes whose perturbation gives this phenotype (23):
- apn2 (DNA-(apurinic or apyrimidinic site) lyase APN2): apn2::ura4+ (disruption, Null, reporter gene assay) PMID:14599746
- cdc1 (DNA-directed DNA polymerase delta subunit Cdc1): cdc1-7 (unknown, Not assayed or wild type, cell growth assay) PMID:9891047
- cdc17 (ATP-dependent DNA replication ligase Cdc17): cdc17-K42 (amino_acid_mutation, Not assayed or wild type, cell growth assay) PMID:9891047
- cdc20 (DNA polymerase epsilon catalytic subunit Cdc20): cdc20-L425V (amino_acid_mutation, Not assayed or wild type, Other) PMID:36626373; cdc20-S460F (amino_acid_mutation, Not assayed or wild type, Other) PMID:36626373; cdc20-D276A,E278A (amino_acid_mutation, Not assayed or wild type, Other) PMID:34228709; 6 more
- cdc27 (DNA polymerase delta subunit Cdc27): cdc27-K3 (amino_acid_mutation, Not assayed or wild type, cell growth assay) PMID:9891047
- cdc6 (DNA-directed DNA polymerase delta Cdc6): cdc6-ts3 (amino_acid_mutation, Not assayed or wild type, cell growth assay) PMID:9891047; cdc6-121 (unknown, Not assayed or wild type, cell growth assay) PMID:9891047; cdc6-ts1 (amino_acid_mutation, Not assayed or wild type, cell growth assay) PMID:9891047; 2 more
- cyc1 (cytochrome c): cyc1delta (deletion, Other) PMID:27664110
- elf1 (AAA family ATPase Elf1): elf1delta (deletion, competitive growth assay) PMID:29844133
- eso1 (mitotic cohesin N-acetyltransferase/DNA polymerase eta Eso1 fusion protein): eso1delta (deletion, Other) PMID:17515930
- exo1 (exonuclease I Exo1): exo1-1::ura4 (disruption, Not assayed or wild type, cell growth assay) PMID:7855597
- hrq1 (RecQ type DNA helicase Hrq1): hrq1delta (deletion, Other) PMID:22064477
- msh2 (DNA mismatch repair protein): swi8- (unknown, Not assayed or wild type, cell growth assay) PMID:7851760; msh2::his3 (disruption, Other) PMID:9858548
- msp1 (dynamin family GTPase Msp1): msp1-P300S (amino_acid_mutation, Not assayed or wild type, Other) PMID:27664110
- myh1 (DNA adenine glycosylase Myh1): myh1delta (deletion, reporter gene assay) PMID:11805113; myh1delta (deletion, cell growth assay) PMID:11683277; myh1-F444A (amino_acid_mutation, Not assayed or wild type, reporter gene assay) PMID:11805113; 1 more
- oxa101 (translocase Oxa101): oxa101delta (deletion, Other) PMID:27664110
- pms1 (MutL family mismatch-repair protein Pms1): pms1::ura4 (disruption, Not assayed or wild type, reporter gene assay) PMID:10373519; pms1delta (deletion, Other) PMID:9258673
- pol1 (DNA-directed DNA polymerase alpha catalytic subunit POL1): pol1-1 (unknown, Not assayed or wild type, cell growth assay) PMID:9891047; swi7-H4 (unknown, Not assayed or wild type, cell growth assay) PMID:26436826; swi7-H4 (unknown, Not assayed or wild type, cell growth assay) PMID:12514100; 2 more
- ppr4 (translation regulator Ppr4): ppr4delta (deletion, Other) PMID:27664110
- rad2 (FEN-1 endonuclease Rad2): rad2delta (deletion, cell growth assay) PMID:9891047; rad2delta (deletion, Other) PMID:22927644
- rad51 (RecA family recombinase RAD51): rad51delta (deletion, Other) PMID:17515930
- rad9 (checkpoint clamp complex protein Rad9): rad9-T225C (amino_acid_mutation, Not assayed or wild type, Other) PMID:17515930
- ung1 (uracil-DNA N-glycosylase Ung1): ung1+ (wild_type, Overexpression, Other) PMID:12810074
- uve1 (endonuclease Uve1): uve1::ura4 (disruption, Not assayed or wild type, reporter gene assay) PMID:10373519; uve1delta (deletion, reporter gene assay) PMID:14599746

Further genes annotated to more specific terms (1):
- top2 (DNA topoisomerase II)
